Organism: Drosophila melanogaster
Source: Gene Ontology annotations
Aspect: biological process
Evidence codes: IMP mutant phenotype; TAS traceable author statement

Genes annotated directly (11):
- AGO1 (Argonaute-1): involved in, IMP PMID:21795609
- DopEcR (Dopamine/Ecdysteroid receptor): involved in, IMP PMID:24130506
- me31B (maternal expression at 31B): involved in, IMP PMID:21795609
- Fmr1 (Fragile X messenger ribonucleoprotein 1): involved in, IMP PMID:24344294
- Atx2 (Ataxin-2): involved in, IMP PMID:21795609; IMP PMID:24344294
- for (foraging): involved in, IMP PMID:11040266
- eas (easily shocked): involved in, TAS PMID:11741030
- wcy (wacky): involved in, IMP PMID:26757981
- simj (simjang): involved in, IMP PMID:23644463
- G9a (G9a): acts upstream of, IMP PMID:21245904
- sgg (shaggy): involved in, IMP PMID:17360579

GO term: habituation
A decrease in a behavioral response to a repeated stimulus. This is exemplified by the failure of a person to show a startle response to a loud noise that has been repeatedly presented.
Identifier: GO:0046959
Parent terms: is a nonassociative learning
